humoral immune response mediated by circulating immunoglobulin
Sus scrofa, Gene Ontology annotations

An immune response dependent upon secreted immunoglobulin. An example of this process is found in Mus musculus.

Identifier: GO:0002455
Synonyms: circulating antibody mediated immune response; circulating immunoglobulin mediated immune response; humoral immune response mediated by circulating antibody
Parent terms: is a humoral immune response; is a immunoglobulin mediated immune response
Child terms with annotated genes: complement activation, classical pathway (12)
Aspect: biological process
Evidence codes: IEA electronic annotation; ISS sequence or structural similarity

Genes annotated directly (2):
- ZP3 (zona pellucida glycoprotein 3): involved in, IEA; ISS
- CD81 (CD81 molecule): involved in, IEA

Further genes annotated to more specific terms (12):
A0A286ZJL9, A0A286ZJZ7, A0A5G2QXT5, A0A8W4F8U6, A0A8W4FC15, A0A8W4FJA1, C1QA, C1QC, C1S, C3, C5, IGHM
